# LINC00501

Organism: Homo sapiens
Source: Enrichr library lncHUB lncRNA Co-Expression
Set type: genes whose expression correlates most with the named gene across public RNA-seq samples
Resource: https://amp.pharm.mssm.edu/lnchub/

Genes (100):
NCEH1, ZPLD1, SLC3A1, MTMR11, USH1C, HHLA2, TRIM15, NHERF4, TINAG, PLS1, PREPL, PRR13, PRKAB1, GALNT11, TMEM140, CLTRN, TMEM139, PKHD1, TSPAN12, C1orf210, TNFSF13, LGALS2, PPP1R14D, TMEM37, PRELID2,
TRABD2B, SLC37A4, RNF186, RIMKLA, MVP, TPK1, PDZK1, CNDP2, DOK4, DYNC2LI1, ACAA2, C12orf43, KANSL1L, NIT2, TMEM176A, HNF1B, PDZK1IP1, BICC1, CLRN3, VIL1, CCDC198, SLC22A2, SEC14L6, BLOC1S5, F2RL1,
EPS8L2, LRRC19, BCO1, HNF4G, SLC22A11, GALNT14, KCNE3, OCIAD2, HNF4A, TMEM200A, ANXA4, SLC39A5, MYO7B, SMAGP, GAL3ST1, BIVM, CALML4, ANKS4B, SLC44A3, ARSL, SATB2, LYG1, TRIM10, GGT1, ADAM18,
FAHD1, CRYZ, COQ9, CYREN, UGT2A3, HNF1A, GIPC2, CDHR5, HOXA3, RAB19, CDH6, SLC28A1, SLC6A13, FCSK, DNAJC22, SLC16A4, CLDN2, MACC1, MAP3K21, IMPA2, FUT6, AMN, SLCO4C1, TMEM176B, LACTB2
